# negative regulation of hepatocyte apoptotic process

Organism: Rattus norvegicus
Source: Gene Ontology annotations
Aspect: biological process
Evidence codes: IEA electronic annotation; IMP mutant phenotype; ISO sequence orthology; ISS sequence or structural similarity

Any process that stops, prevents or reduces the frequency, rate or extent of hepatocyte apoptotic process.

Genes annotated directly (8):
- Cflar (CASP8 and FADD-like apoptosis regulator): involved in, IMP PMID:16167066
- Igf1r (insulin-like growth factor 1 receptor): involved in, IMP PMID:17531559
- Krt8 (keratin 8): involved in, ISS; ISO
- Mir21 (microRNA 21): involved in, IMP PMID:29187695
- Ppara (peroxisome proliferator activated receptor alpha): acts upstream of, ISO
- Prkaa1 (protein kinase AMP-activated catalytic subunit alpha 1): involved in, ISS; IEA; ISO
- Prkaa2 (protein kinase AMP-activated catalytic subunit alpha 2): involved in, ISO
- Rb1 (RB transcriptional corepressor 1): involved in, IMP PMID:8649852

Identifier: GO:1903944
Synonyms: down regulation of hepatocyte apoptotic process; down-regulation of hepatocyte apoptotic process; downregulation of hepatocyte apoptotic process
Parent terms: is a regulation of hepatocyte apoptotic process; is a negative regulation of epithelial cell apoptotic process
Regulates: negatively regulates hepatocyte apoptotic process
